SFXN2
Homo sapiens, miEAA, NPInter mature

microRNAs (4):
hsa-miR-151a-3p hsa-miR-22-3p hsa-miR-3190-5p hsa-miR-3202
